Organism: Pseudomonas aeruginosa PAO1
Source: Gene Ontology annotations
Aspect: cellular component
Evidence codes: IBA biological aspect of ancestor; IDA direct assay; IMP mutant phenotype; ISS sequence or structural similarity

Genes annotated directly (7):
- PA0040 (hypothetical protein): part of, IBA
- PA0690 (hypothetical protein): part of, IDA PMID:25009238
- PA0692 (hypothetical protein): part of, IMP PMID:25009238; IBA
- PA2463 (hypothetical protein): part of, IBA
- PA4540 (hypothetical protein): part of, IBA
- PA4624 (hypothetical protein): part of, IBA; ISS PMID:20088866
- PA4625 (hypothetical protein): part of, ISS PMID:20088866

GO term: type V protein secretion system complex
A complex of proteins that permits the translocation of proteins across the outer membrane via a transmembrane pore, formed by a beta-barrel, into the extracellular milieu or directly into host cells; the secreted proteins contain all the information required for translocation of an effector molecule through the cell envelope. The type V secretion systems includes the autotransporters (type Va), the two-partner secretion system (type Vb) and the Oca family (type Vc).
Identifier: GO:0098046
Synonyms: T5SS complex
Parent terms: is a protein-containing complex
